Organism: Homo sapiens
Source: miEAA, NPInter precursor

microRNAs (3):
hsa-mir-148a hsa-mir-148b hsa-mir-421

microRNA set: NONHSAG035073
